Organism: Mus musculus
Source: Enrichr library Allen Brain Atlas
Set type: genes expressed above or below the brain average in a brain structure
Resource: http://www.brain-map.org/

Up-regulated or higher (301):
Dars1, Clvs2, ZNF189, St18, Map3k2, Gabra5, Xpr1, Zeb2, Ak5, Prox1, Ncor2, Rps15a, Pkia, Ppfia2, Dsp, Lct, Add3, Srek1, Kcnj6, Dcakd, Nsd3, Pabpc1, Htr4, Stox2, Ppp1r1a,
Sri, Iqgap2, Anxa11, Cfp, Sdcbp, Tada1, Dennd2b, Gabrr2, Rab8b, Mbd5, Cdk12, Dhx33, Mpdz, Il1rap, Grin2a, Siral2, Sipa1l3, Mfap3, Sntg1, Dcc, Auts2, Uhrf2, Lingo2, KIAA2022, Lhfpl2,
Sfswap, Il1r1, Cramp1, Slc36a2, Tnr, Rchy1, Tpst1, Rbbp5, Cpox, Epha7, Nsun7, Btbd9, Arhgap39, Snrnp40, Skic8, Setd2, Lats2, Rras2, Shprh, Tle1, Arhgef25, Pcgf6, Itga7, Cdk4, Cblb,
Vps13c, Nudt13, Lonrf3, B4galt4, Map3k4, Kcng3, Nadk, Ube2g2, Sipa1l2, Ranbp6, Gng10, Pitpnm2, Lyst, Smoc2, Emg1, Zhx2, Ipo13, Klf13, Slc44a5, Zbtb20, Pygo1, Mmd2, Nop58, Nhsl1, Tgfb2,
Ccbe1, Rasl10a, Tsc2, C1ql2, Arid1b, Fbxo34, Cttn, Tmem108, Lrp1b, Tnrc6c, Xrn1, Ahcyl2, KIAA1244, Wdr26, Cxcl12, Rere, Gpd2, Cpsf6, Fat4, Eif4e3, Ehd1, Smarcd2, Nrp1, Ca12, Sh3gl1,
Nr3c2, Nsa2, Ifi204, Hdac1, Rbm15, Smarca5, Hnrnpab, Med13, Gse1, Setd5, Tmcc1, Slc4a7, Ntf3, Shkbp1, Trpc6, Zkscan1, Crlf1, Sema5a, Doc2b, Ippk, Psme3, Gpc4, Mindy3, Nmt1, Pip5k1b,
Sorbs1, Asphd2, Mcm6, Clstn2, C21ORF91, Thbs3, Kptn, Crispld1, Ppp1r10, Yipf1, Smarcad1, Nfia, Glis3, Pip5k1a, Pcdh20, Cdh9, Gtf2h5, Dok2, Suz12, Lman2l, Spns2, Rpl22, Dock10, Pde4dip, Zbtb16,
Mas1, Btbd3, Nup188, Recql5, Tnfrsf25, Cbfa2t3, Pfn1, Rasal2, Slc6a15, Zcchc7, Zfpm2, Rpusd3, Mrtfa, Rnf19a, Dscaml1, Rlf, Pim2, Gnaq, Spink8, Rfx3, Rnf114, Vps13b, Maz, Kctd6, Tomm34,
Sybu, Nr4a3, Aff4, Rps17, Stx6, Fam114a2, Fbxo41, Trpm3, Shisa6, Ralgapa2, Cyp7b1, Cnih3, Slc39a6, Crtc1, Stxbp6, Ppp1r13b, Cdc42se2, Gpr161, Zmym4, Ciita, Ip6k2, Cyth1, Cacna1h, Safb2, Nrg2,
Itch, Abi1, Galnt17, Camkk1, Fyco1, Cnih2, Vwa3b, Usp47, Nprl3, Actr3, Gmppa, Islr2, Mib1, Upf1, Foxk1, Sgsm2, Cadm2, Hebp1, Ccdc85a, Morc3, Tmed9, Srsf10, Pa2g4, Kctd12, Carmil1,
Arsb, Colgalt1, Dot1l, Mtmr12, Net1, Elp2, Ncor1, Mapk3, Clock, Mta2, Dcaf1, Rps10, Cbfb, Cys1, Mtmr1, Ptpra, Ubxn4, Ezh1, Dyrk1b, Prdm5, Psma1, Edem2, Dab1, Kbtbd7, Orai2,
Rack1, Wdr12, St6galnac3, St7, Wipi2, Tnik, Fyn, Lrrtm4, Plekha2, Zfp90, Cdc23, Tdo2, Elk1, Tff1, Cotl1, Ehd3, Tnfaip8l3, Eapp, Slc7a14, Arpc5, Kctd4, Sh3bp5, Rnf4, Cog4, Trps1,
Zhx1

Down-regulated or lower (300):
Eif5a2, Dpp10, Gabrq, Pbx3, Abat, Igsf21, Slc32a1, Dhrs13, Sdr39u1, Slc8a3, Hoxd8, Itga10, Jkamp, Ddt, Polk, Slbp, Dennd2c, Col16a1, Mag, Plp1, Hoxa3, Sema4g, Cldn11, Hs6st2, Gjd2,
Ret, Dgat1, Arhgap36, Paip2b, Nap1l5, Stmn2, Slc6a11, Myc, Prmt1, Efna5, Irx3, Gria4, Apln, Lrrc49, Otp, Yif1a, Galr1, Hsf4, Stmn3, Syt2, Arl2, Adss1, Ncoa7, Sgsm1, Etfrf1,
Bcl2, Rassf2, Utrn, Rec8, Lgr5, Minar1, Ethe1, Fa2h, Fgf12, Hhatl, Rragc, Rasa4, Abhd8, Rcan2, Lhx5, Sod1, Vegfb, Osbpl9, Asl, Fkbp6, Plcxd2, Gng11, Mrm3, Plcb4, Itga2b,
C4ORF33, Slc7a10, Myo10, Abca2, Npc1, Gkap1, Mobp, Ripply3, Cdc42ep3, Nherf2, Kank4, Slc30a9, Ndufa6, Ankrd34b, Ank1, Cdhr3, Cadm4, Hoxc6, Lrrc8a, Mapk6, Elmo1, Sesn3, Lrig1, Whrn, Fdps,
Atmin, Fnbp1, Tmem63a, Slc4a2, Adamts4, Entpd3, Grb7, Rasgrp2, Hes7, mt-Nd3, Sema3f, L1cam, Ache, Lrrc27, Jund, S100b, Tmem163, Caskin2, Anxa5, Arhgdig, Cdyl2, Dmac2, Cd99l2, Cmtm5, Hspa4l,
Sirt2, Resp18, Rgs17, Ntm, Col24a1, Nrsn2, Mbp, Kif5a, Abhd4, Pacs2, Rhog, Blvra, Nova1, Cdh18, Gatm, Dnlz, Plk3, Grm8, Trpm2, Cryab, Arhgef15, Adamtsl3, Hip1r, Fggy, Mrpl19,
Slc6a9, Macroh2a2, Oprl1, Peg10, Gpx5, S100a10, Kazn, Slc20a1, Thap4, Enpp2, Pigz, Prr5l, Sema6a, Amy2b, Fbxo3, Gabra3, Sgpp2, Gap43, Hcn2, Mcf2, Unc5b, Coro2a, Col11a1, Nynrin, Fam20c,
Kctd9, Dlx1, KIAA0895, Lpin1, Vat1l, Slc12a3, Tacr3, Apc2, Zcchc12, Scamp3, Hjurp, Fhod3, Sh2d1b1, Grip2, Prkca, Bcap31, Ido1, Fbxo2, Nme5, Camsap3, Snx8, Carmil3, Dusp10, Hlx, Itgb4,
FAM127C, Pacc1, Cacna2d2, Hmgb4, Tpra1, Elovl1, Yars2, Fsd1, Alms1, Sdf2, Grid2, Mest, Gpr6, Sc5d, Ecel1, Ttc39a, Ltbp3, Gpx3, Grb10, Isg15, Glra1, Vwa5b2, Sv2c, Wwox, Scn4b,
Tfap2d, Arhgef10l, Pcdh11x, Pip5kl1, Slc38a1, Gabrg1, Astn2, Clcn5, Mastl, Gtf2ird1, Pla2g6, Spp1, FAM127A, Dct, Omg, Insig1, Plk4, Atp1b3, Th, Ubr4, Qdpr, Lgmn, Grin3a, Trim66, Pvalb,
Got1l1, Gjc3, Stxbp1, Gpr153, Eml1, Dlk1, Eml2, Rdx, Sorcs1, Plekhh1, Esrrg, Sox10, Tfpi, Podxl2, Atp5mf, Ndn, Tppp3, Prune2, Tmem41b, Glrb, KIAA0930, Abcc12, Myh14, Vat1, Septin4,
Glb1l, Samd4, Aanat, Acly, Rims2, Rnd1, Ankrd24, Cdh7, Ift27, Lypd6b, Grm3, Gtpbp4, Kcnt1, Cit, Tsc22d4, Nsmaf, Tbc1d4, Isl1, Pik3c2b, Chrm2, Tpbg, Traf5, Rnd2, Chchd10, Nap1l2

Gene list: molecular layer of the DG
